RXRA (retinoid X receptor alpha)
Homo sapiens, DoRothEA

Confidence scale: A (highest, curated) to E (lowest, predicted from motifs or co-expression)

Confidence A, negative mode of regulation (1):
- ABCC3 (ATP binding cassette subfamily C member 3)

Confidence A, positive mode of regulation (11):
- ABCB11 (ATP binding cassette subfamily B member 11)
- CPT1B (carnitine palmitoyltransferase 1B)
- CXCR5 (C-X-C motif chemokine receptor 5)
- CYP3A4 (cytochrome P450 family 3 subfamily A member 4)
- CYP7A1 (cytochrome P450 family 7 subfamily A member 1)
- HNF1A (HNF1 homeobox A)
- HSD17B2 (hydroxysteroid 17-beta dehydrogenase 2)
- NOL7 (nucleolar protein 7)
- NR1H3 (nuclear receptor subfamily 1 group H member 3)
- PLD1 (phospholipase D1)
- SREBF1 (sterol regulatory element binding transcription factor 1)
